GO term: cell tip growth
Species: Mus musculus
Database: Gene Ontology annotations
Description: Growth that occurs specifically at the tip of a cell.
Identifier: GO:0009932
Parent terms: is a unidimensional cell growth
Aspect: biological process
Evidence codes: IDA direct assay

Genes annotated directly (1):
- Edn2 (endothelin 2): involved in, IDA (part of angiogenesis; occurs in retina) PMID:24043815
